GO term: chemokine (C-C motif) ligand 5 binding
Species: Canis lupus familiaris
Database: Gene Ontology annotations
Description: Binding to chemokine (C-C motif) ligand 5.
Identifier: GO:0071791
Synonyms: CCL5 binding; RANTES binding; Regulated upon Activation, Normal T-cell Expressed, and Secreted binding
Parent terms: is a C-C chemokine binding
Aspect: molecular function
Evidence codes: IBA biological aspect of ancestor; IEA electronic annotation

Genes annotated directly (2):
- CCR5 (C-C motif chemokine receptor 5): enables, IBA; IEA
- CCR1 (chemokine (C-C motif) receptor 1): enables, IBA; IEA
